layer 1 of VPrP cortex
Mus musculus, Enrichr library Allen Brain Atlas

Set type: genes expressed above or below the brain average in a brain structure
Resource: http://www.brain-map.org/

Up-regulated or higher (301):
Acvr2b, Acy1, Adamts8, Adora2b, Ak8, Alkbh2, Alkbh8, Anapc13, Ap2m1, Ap4s1, Aqr, Arid1b, Bnc1, Asxl3, Aurkb, Bcl7c, Bcl9l, Bmp1, Btn1a1, C11ORF85, C11ORF97, C12ORF66, C1ORF85, C5ORF52, C6ORF165,
Cav1, Ccdc57, Ccne1, Cd68, Cdc20, Cdc42se2, Cdhr1, Chmp1b, Cimap1d, Cmpk1, Cnga2, Cntn5, Col6a6, Commd1, Crhr2, Crtac1, Crtc2, Cry2, Cryba1, Cxcl16, CYP3A7, Dab1, Dab2ip, Dgkk, Dhrs11,
Dhrs3, Dhx40, Disc1, Disp3, Dkk2, Dkkl1, Dlgap3, Dock3, Dolpp1, Drd1, Dusp4, Dyrk1a, Eddm3b, Efna2, Egfl8, Egr4, Epha10, Erc2, Ern2, Extl3, F2, Fahd1, Fam163b, Fam76b, Fance,
Fastkd5, Fbf1, Fbxo34, Fbxo45, Fbxo8, Ffar2, Fgd2, Fgl1, Filip1, Fis1, Fjx1, Flrt3, Fras1, Frzb, Fsd2, Fut2, Fyb2, Gadd45g, Gask1a, Gbp7, Gipc1, Gk5, Glod5, Gmeb1, Gnb5,
Gpatch1, Gpr152, Gpr158, Gpr26, Gpr88, Gprin3, Grem2, Gsg1l, Gtf2h1, Guca1b, Has2, Hmgcr, Hmx3, Hs3st1, Hsd17b14, Hsd3b1, Htr5a, Ift52, Igf2bp2, Igfn1, Ikzf1, Il12a, Il1rl2, INS, Irag2,
Irgm1, Itgav, Ivns1abp, Kcnh5, Kcnip3, Kcnk2, Kif18a, Klk12, Klk5, Klk9, Kng1, Krt20, Lamc2, Lhfpl1, Lime1, Lingo2, Lingo3, Lipg, Lmo1, Lmo7, LOC100130301, LOC102723545, Lonrf3, Lrrk2, Lsm14b,
Lypd4, Man1a2, Map3k10, Mas1, Mcee, Mcm2, Mep1a, Mepe, Mical1, Mnd1, MORC2, Morn3, Mrps17, Mthfd1l, Mtx2, Mybph, Nab1, Nanp, Nav1, Ndrg3, Ndst4, Neu2, Nlk, Nlrp5, Nme8,
Nmt2, Npbwr1, Npepl1, Nr0b1, Nrtn, Nsun5, Nt5c2, Nudt1, Nuf2, Nup43, Osbpl1a, Otof, Otud6a, Oxsm, Pak6, Pcdhb12, Pcgf5, Pcif1, Pcsk9, Pde4b, Pde6b, Pde7b, Pde8b, Pdgfa, Pdzrn3,
Pgbd1, Pgm2, Phf21b, Pid1, Pknox2, Plac8l1, Plbd1, Plk5, Plxnd1, Pnmt, Poc1a, Podnl1, Ppfibp1, Ppp1r2, Ppp1r3c, Ppp1r7, Ppp4r1, Ppwd1, Prx, Ptn, Ptpn6, Pwp1, Qtrt1, Rab3b, Rarb,
Rasgef1c, Rgs1, Rgs14, Rgs9, Rnpepl1, Robo2, Rprm, Rps6ka5, Rrad, Rragd, Rsrc1, Saa1, Samd4b, Sbsn, Scgb3a2, Scube1, Sele, Septin5, Serpini1, Slc17a4, Dda1, Slc22a1, Slc25a32, Slc35a4, Slc60a1,
Slc68a1, Slc9a9, Smc1b, Smg5, Smpdl3b, Snx8, Spaca1, Spata13, Spats1, Speg, St14, Strc, Tab2, Tacr1, Tafa2, Tas2r139, Tfec, Thsd1, Tiam1, Tmem120b, Tmem35a, Tmtc1, Tns4, Tox3, Trps1,
Ttc22, Ttl, Txndc15, Tyrobp, Ube2c, UGT2B10, Usp16, Usp21, Ust, Vangl2, Vps16, Wnt2, Xrcc3, Ypel5, Zbtb2, Zbtb22, Zbtb34, Zbtb48, Zfand5, Zfp366, Zfp618, Zfp697, Zfp830, Zhx1, ZNF623,
Zscan12

Down-regulated or lower (300):
Ube2j1, Ebf3, Clec14a, Dpysl3, Jam3, Tsc22d3, Serpinb6a, Akap12, Tnrc6a, Rhoa, Zfyve16, Glra2, Paqr8, Tbkbp1, Ndrg2, Nrbp1, Sytl3, Calb2, Manba, ZNF566, Gkap1, Nbas, Rps8, Dlec1, Ik,
Hopx, Oaz1, Gys2, Llgl1, TAZ, Pla2g12a, Steap2, Cd63, Arhgef10l, Htt, Them4, Kcnj8, Cxxc4, Rps15a, Ccdc61, Ebf2, Ccdc120, Tead1, Kndc1, Ccdc18, CYP4F2, Ret, Rnf6, Ankrd55, Slc25a34,
Pax7, Arl10, Kremen1, Crygn, Odf4, Npdc1, Cbln4, Gtpbp8, Atp13a4, Ankrd24, Il15ra, Igdcc4, Slc16a1, Gpld1, Sntb1, Gtpbp4, Dio1, Selenop, Aicda, Kif13a, C1qb, Rwdd2a, Pnkd, Ttc4, Mxra8,
Eml2, Clptm1l, Nova1, Khdrbs2, Btf3l4, Dtx1, Mkrn2, Trmu, Irak1, Slc18a2, Arhgap27, Nsmaf, Capns1, Ifnk, Prodh2, Prepl, Ndufs8, Ctps1, CYP2J2, Fgfr1, Calcr, ZNF398, Magohb, Klf7, Ddx55,
Itih3, Psmb7, Nudcd1, Adam30, Acadl, Kntc1, Hsf4, Smc6, Lrrc8c, Eef2, Me1, Fam163a, Zfp689, Rnf13, Ghr, Pld5, Ttc1, Hs6st2, Cdk5, Fchsd2, P4hb, Crebl2, Csf1, Adamtsl1, Prrg4,
Clcn5, Ptprm, Kctd8, Cnih3, Rps11, Hspd1, Rit2, Plcd1, Prdx1, Ube2u, Plg, Capn2, Hjurp, Phldb2, Tmem87b, Cp, Wsb1, C21ORF62, Gnai2, Id3, Bbx, Nfatc2ip, Samd10, Slc25a39, Ak4,
Tbc1d9b, Frat1, Aatk, Hes7, Acly, Ubfd1, Tie1, Adam11, Klhdc10, Adipor2, Cat, Usp40, Zpbp, Nme2, Get1, Scnm1, Slco3a1, Ate1, Alg2, Pus7l, Sun3, Stard4, Atp7b, Ccl17, Prom2,
Vwf, Ache, Sgo2a, Sema4d, Cldnd1, Plekhg2, Mc3r, Sfxn5, Ctnna3, Ttc39a, Cib2, Cdh22, Kif5a, Gngt1, Cacnb2, Hspa13, Adgrv1, Wrnip1, Slc7a5, Anln, Plekhb2, Hjv, Dbndd2, Scarb2, Rpgr,
Pkd2l1, Slc1a6, C3ORF14, Arhgap12, Med21, C16ORF13, Aifm3, Vma12, Prep, Adamts16, Rhof, Gulp1, Optn, Eif3e, Scg3, Amy2b, ZNF726, Nprl3, Tmem41a, Iqsec1, Cct8, Rassf8, Cacna1g, Pkn3, Gng3,
Hsp90b1, C9orf72, Jam2, Tspan6, Casp9, Tpcn2, Dock6, Mtm1, Rps17, Endog, Rbl2, Prkra, Lmo4, Dnajc12, Crygs, Vat1l, Ephb3, Tmem234, Gria4, Samsn1, Ctif, Tra2b, Tmem59, Wnt2b, Bcap31,
Fam149a, Slc15a4, Spag8, Ttll9, Dip2a, Emb, Plxna1, Gip, Cxcl5, Mpi, Sem1, Krt26, Slc1a7, Laptm4a, Cryab, Tmbim1, Edil3, Txnrd1, Mthfd1, Pals2, Gp2, Cpxm1, Fbxl13, B3GNT1, Gjb6,
Rac3, Mrps15, Bend6, Oat, Ralgds, Agbl1, Ephb6, Nfatc3, Plcb4, Sema4g, Pnma5, Pfdn2, Plp1, Rimklb, Pank2, Prss41, Rnase9, Sacm1l, Ier3, Clcn7, Hdac11, C19ORF66, Lsamp, Fam161a, Nrsn1
